microRNA set: KBTBD2
Species: Homo sapiens
Database: miEAA, NPInter mature

microRNAs (100):
hsa-miR-125b-2-3p hsa-miR-502-3p hsa-miR-16-1-3p hsa-miR-522-3p hsa-miR-580-3p hsa-miR-556-3p hsa-miR-1265 hsa-miR-520d-5p hsa-miR-146b-3p hsa-miR-582-3p hsa-miR-4291 hsa-miR-15a-3p hsa-miR-4311 hsa-miR-3065-3p hsa-miR-630 hsa-miR-1324 hsa-miR-369-3p hsa-miR-154-3p hsa-miR-503-5p hsa-miR-20b-3p hsa-miR-126-3p hsa-miR-523-3p hsa-miR-146a-3p hsa-miR-520e-3p hsa-miR-499a-3p
hsa-miR-520f-3p hsa-miR-221-3p hsa-miR-485-3p hsa-miR-1284 hsa-miR-619-3p hsa-miR-520b-3p hsa-miR-17-3p hsa-miR-1297 hsa-miR-302b-3p hsa-miR-519a-3p hsa-miR-520a-5p hsa-miR-139-3p hsa-miR-106b-3p hsa-miR-6838-5p hsa-miR-302d-3p hsa-miR-4305 hsa-miR-618 hsa-miR-518f-3p hsa-miR-518e-3p hsa-miR-379-3p hsa-miR-518d-3p hsa-miR-1276 hsa-miR-519b-3p hsa-miR-544a hsa-miR-586
hsa-miR-576-3p hsa-miR-922 hsa-miR-183-3p hsa-miR-3130-3p hsa-miR-34b-3p hsa-miR-26b-3p hsa-miR-380-3p hsa-miR-921 hsa-miR-670-5p hsa-miR-200b-3p hsa-miR-155-3p hsa-miR-411-3p hsa-miR-631 hsa-miR-509-3-5p hsa-miR-26a-2-3p hsa-miR-526b-3p hsa-miR-633 hsa-miR-3118 hsa-miR-501-3p hsa-miR-424-3p hsa-miR-4264 hsa-miR-101-3p hsa-miR-339-3p hsa-miR-500a-3p hsa-miR-497-3p
hsa-miR-526a-5p hsa-miR-519d-3p hsa-miR-2054 hsa-miR-583 hsa-miR-3129-5p hsa-miR-186-3p hsa-miR-374b-3p hsa-miR-636 hsa-miR-302a-3p hsa-miR-15b-3p hsa-miR-519c-3p hsa-miR-93-3p hsa-miR-490-3p hsa-miR-486-3p hsa-miR-144-3p hsa-miR-3123 hsa-miR-374a-3p hsa-miR-106a-3p hsa-miR-195-3p hsa-miR-3171 hsa-miR-134-5p hsa-miR-520c-3p hsa-miR-151a-3p hsa-miR-548v hsa-miR-28-3p
